# SLFNL1-AS1

Organism: Homo sapiens
Source: Enrichr library lncHUB lncRNA Co-Expression
Set type: genes whose expression correlates most with the named gene across public RNA-seq samples
Resource: https://amp.pharm.mssm.edu/lnchub/

Genes (100):
OGT SPDYE21 ARL17A FLT3 MSH5-SAPCD1 TUT4 SCMH1 INO80D SPDYE8 MZF1 SPDYE2B AGO3 ZNF808 TSSK3 WDR27 ZNF26 AGAP5 BTBD18 SPDYE3 ZNF70 NPIPB3 PAN3 SPDYE16 SPDYE5 TSSK4
LRRC37A2 HNRNPH1 OCLM CCDC200 AGO4 ZNF789 S100PBP EBLN2 ZNF141 DENND3 DNAH1 RGL4 NKTR FAM186B DIP2A LRRC37A KMT2D NPIPB5 AGAP6 SLFNL1 SZT2 MSH5 ACCS ARL17B NPIPB2
TNRC6B MYSM1 SLC35E2A ZMYM6 NPIPB4 ZNF66 NFE2 NPIPB12 ZNF852 RBM33 ANKAR ATXN2 ZNF445 TEC AGAP4 ANKRD61 LENG8 CSF3R MYO15B SPDYE6 SPATA31G1 CCNL1 GCNT7 ATXN7L1 SPN
NPIPB6 MDM4 SPDYE9 NUTM2G TEX52 TRIM66 CNTRL DNHD1 SPDYE1 NPIPB9 RNF220 FAM229A ARID1B SPDYE2 NPIPB8 ANKRD36B RSKR NPIPB13 ATG16L2 CATSPER2 SRRM2 ATXN3 POLG2 ZNF169 ANKRD36
